# Nitric Oxide Signaling Pathway

Organism: Rattus norvegicus
Source: SMPDB, Enrichment Map gene sets
Note: members projected from human orthologs

Genes (10):
- Aldh2 (aldehyde dehydrogenase 2 family member)
- Dlg4 (discs large MAGUK scaffold protein 4)
- Grin1 (glutamate ionotropic receptor NMDA type subunit 1)
- Grin2a (glutamate ionotropic receptor NMDA type subunit 2A)
- Itpr1 (inositol 1,4,5-trisphosphate receptor, type 1)
- Nos1 (nitric oxide synthase 1)
- Ppp3ca (protein phosphatase 3 catalytic subunit alpha)
- Prkacb (protein kinase cAMP-activated catalytic subunit beta)
- Prkca (protein kinase C, alpha)
- Xdh (xanthine dehydrogenase)

Identifier: SMP0063777
